# Regulation of Interleukin-1 Beta Production (GO:0032651)

Organism: Homo sapiens
Source: Enrichr library GO Biological Process 2026
Set type: genes annotated to a Gene Ontology biological process
Resource: http://www.geneontology.org/

Genes (85):
CARD16, HSPB1, MEFV, CX3CL1, GIT1, CARD18, CD36, IL6, USP50, TLR4, MALT1, NLRC4, LILRB4, GHSR, IL1B, CD33, LPL, NLRP2B, CARD8, CCL19, FFAR1, IFI16, RIPK2, TYROBP, LGALS9,
PANX1, NOD2, ORM1, CASP8, PYDC2, AIM2, CCR7, STMP1, PYCARD, WNT5A, TRIM16, F2RL1, NLRP3, NLRP2, APOA1, NLRP7, CPTP, RELA, SERPINB1, F2R, GHRL, PYDC1, AZU1, IL17A, JAK2,
STAT3, CLEC7A, ZC3H12A, LILRA2, MYD88, ISL1, APP, NLRP12, EGR1, IL1RAP, NLRP1, IGF1, NAIP, CCL3, FFAR4, SIRPA, IFNG, TLR8, GSTP1, ORM2, AGER, FZD5, CX3CR1, FOXP1, TNF,
INAVA, P2RX7, CASP1, GSDMD, ELF4, GBP5, IL1R2, TLR6, TNFAIP3, LILRA5
